PMC9306206-12915 2022 1367 MOESM6 ESM.xlsx-Table S7 - JIP-Gene SMAD4
Homo sapiens, Enrichr library Rummagene transcription factors

Study: PMC9306206
Set type: gene sets mined from supplementary tables of open-access papers
Resource: https://rummagene.com/

Genes (313):
AAR2, ABCA7, ABCB4, ACAD10, ACAD11, ACO2, ACSF3, ACTL7A, ADAM11, ADAMTS13, ADORA3, AJUBA, AK9, AKAP9, AKR1B10, AKR1B15, ALKBH3, ANKRD11, ANO2, AOX1, APBB1IP, ARHGAP15, ARHGAP39, ASXL3, ATF7IP2,
ATP1A2, ATXN2, AUNIP, BFSP2, BPTF, BRMS1L, CACNG6, CADPS, CAPN10, CARM1, CAVIN4, CCDC13, CCDC138, CCDC170, CCDC178, CCDC91, CCT6B, CD177, CDH16, CDH23, CDON, CEMIP2, CFAP57, CFAP74, CFTR,
CHKA, COL4A4, COL6A5, CORO7, CPLANE1, CRB1, CUL9, CUX1, DENND2A, DGAT1, DHX57, DMRT2, DMXL2, DNAAF2, DNAH11, DNAH3, DNAH8, DPP4, DPYS, DUSP5, EFNB3, EIF4E1B, ELAC2, EMILIN1, EML2,
EPS15, EXOC3L1, FAM185A, FAN1, FARP1, FBXW2, FDXR, FGFR1, FLVCR1, FOLR2, FOLR3, FOXH1, FRS3, FSIP2, GAB1, GARIN1A, GARIN5A, GFY, GGT1, GGT2P, GGT3P, GGTLC1, GGTLC2, GGTLC3, GPC2,
GPR55, GRIN2A, GRK5, GSDMA, GTF2H1, HACL1, HBB, HBD, HCLS1, HDAC3, HMCN1, HMGXB3, HNF1A, HOXB2, HRC, IL6R, INSYN2B, IQCE, IQCH, IZUMO4, JAGN1, KBTBD12, KCNH5, KIF22, KIF7,
KIRREL1, KMO, KMT5A, KNSTRN, LAD1, LENG9, LGALS12, LMBRD1, LRBA, LRTOMT, LTK, MAN2B1, MAPK3, MAPKAP1, MCM7, MCTP2, MDH2, MDN1, MED24, MFSD8, MIA3, MLIP, MOB3C, MRM3, MRPS30,
MSLN, MTG2, MUC3A, MUC3B, MUC4, MYH1, MYH8, MYH9, MYLK, MYT1L, NAALAD2, NAALADL1, NAGLU, NAV3, NBEAL1, NBEAL2, NCBP3, NFASC, NFKBIL1, NKPD1, NME8, NOTCH3, NSMF, NSUN7, NTN3,
NUP155, NUP54, NUTM2A, NUTM2B, NUTM2D, NUTM2E, NUTM2F, NUTM2G, OAT, OBSCN, OC90, OR10C1, OR11A1, OR1S1, OR1S2, OR52N5, OTOP2, PATJ, PCDH15, PCDH18, PCDHAC1, PCDHGA6, PDE4A, PDE4DIP, PDXP,
PHLDB1, PHTF1, PIK3CB, PLEKHA6, PLRG1, PLSCR5, PMFBP1, PPP1R1C, PPP4R4, PPP6R1, PRAG1, PRCP, PRDM14, PRKAR1A, PRODH2, PSRC1, PTPRK, PTPRS, PXN, QSOX2, RAD21L1, RAD51B, RASA3, RBL2, RFX7,
RHBDD3, RHCE, RHD, RIMS1, RIOX2, RLN3, RMP64, RND2, ROBO2, RPAP1, RPS6KA4, SACK1G, SCAMP2, SCRIB, SCTR, SEC14L1, SEPTIN12, SERPINB9, SESN1, SH3RF1, SLC1A2, SLC24A1, SLC2A14, SLC2A3, SLC30A6,
SLFN12, SLFN12L, SMARCD2, SMTN, SNAI3, SNX31, SPAST, SPEF2, STAM, STAP2, STK17B, STOML3, SULT1C3, SULT1C4, SUN1, SYNE2, SYT4, TACC3, TACSTD2, TCOF1, TFEC, THBS2, THBS4, TMC3, TMCO4,
TMCO5A, TMEM161B, TMEM25, TMEM33, TNFAIP3, TNR, TOMT, TREML1, TRIM29, TRIM35, TRIM69, TRPM8, TRPV1, TTC21A, TTN, TUBAL3, UBE2G2, UBQLN1, UNC13C, UNKL, USP40, VCPIP1, VDR, VMA12, VWF,
WDFY4, WWC2, ZDHHC11, ZDHHC11B, ZFAND1, ZFP36, ZIC4, ZKSCAN1, ZNF385C, ZNF521, ZNF691, ZUP1, ZZEF1
